Ovarian_Li09_2322genes_cisplatinresistance
Homo sapiens, GeneSigDB

Supplementary Table 3- Differentially expressed genes in isogenic cisplatin-resistant (Round5) vs. cisplatin sensistive (parental) A2780 epithelial ovarian cancer cells 

Tissue: Ovarian
Study organism: Human
Platform: affy_U133Plus2
Source paper: PMID 19505326, SuppTable31

Genes (1879):
AKAP12 CNFN CTNNAL1 MCOLN2 CNP DKK2 PLEKHG1 PLAC1 SEMA6D TAF4B RNF4 SLC25A11 PJVK SSBP4 CEP55 JAM2 MAL2 SLC25A27 ADD1 DDX24 ZNRF3 MRPL39 MPC2 SYDE2 PPM1H
UBAP2L EHD1 RFC1 SLC60A1 ITPR2 MICB TLE4 NUPR1 TBC1D1 GPR157 MYC YBX1 HMGA2 PSMD3 VIRMA FZD8 CDKN2B CDCA7 SLC38A4 ZNRF2 MXD4 LNX1 CZIB POLD3 PDCD2
SNRPA1 L3MBTL3 HOXD11 ATP2B4 TSPAN13 PCLAF GP1BA CCNB1 ATP5MF NFE2L2 RAD54B PRPH SEMA3C LGALS3BP MLLT11 SNCA TBC1D5 HELLS SIRT2 RTTN PTP4A1 NIPBL ARPC3 POLR3H APC
PPP3CA DSP DLD CTSH OCLN USP46 FOLH1 BCKDHB UBE2I CEBPG SPAG5 RNF128 TIA1 MCAM PEX13 SLC30A1 TDRKH SMPD1 DNAAF4 EHD4 HIVEP3 FLRT2 USP53 SLC7A1 ANXA1
SLC2A13 SDHC FAM50A BCL3 CASP6 H2BC21 CAND2 UQCRQ ABCB10 QDPR FSTL5 ZNF12 RPS19 MKLN1 RAB28 PIGL TM4SF18 BMP5 FANCF PRXL2A KCNMB4 MT1G CTSK CACYBP H19
PSMC3 GKAP1 RPL32 TRAPPC2 KIFAP3 CLGN ATP6V0D1 ZNF92 VAMP8 PCDHA9 CCDC181 C1D PRPF8 ZWINT THOC2 TMEM237 IL11RA GPAA1 ULK2 TRAPPC1 GSTM4 MSRB1 ADGRG6 PDGFC TGFA
PHF20 PBXIP1 CFL2 PPP1R7 LMOD1 C2orf15 BACE2 ATP6V1A NFKBIA HOXB2 BST2 MSN DPYSL4 LIPT1 KLHL14 ANKH NOMO1 ATAD2 PSMD13 BUB1B HEBP1 POP1 MRFAP1L1 EEIG2 DAP3
EBP DBNDD2 GPI PHF20L1 ALKBH6 SACS BOLA2 KLF4 CCR1 RPL23 OSTF1 CSTF3 COPB2 KMT2A CASP10 TMTC4 FLNA PDE5A HGF SNAI2 GTPBP4 PSMA2 FUNDC2 PHTF2 GUCY1B1
ALDOA RPL22 AUTS2 IER5 LIG1 EMP1 H2BC5 HMCN1 PRMT3 PFKP UVSSA RPL34 IDH2 ENOSF1 SCFD2 CSE1L PAFAH2 IDNK TCEA2 RSL1D1 TULP4 PPFIA2 CAV1 DSG2 MRPL19
GTSE1 HIRIP3 QRSL1 DIAPH3 ZNF614 NAP1L5 CAPZB CAT ITGB5 ETFDH UBE2G1 SPCS2 ANK2 EMC7 LCT SOD2 ABHD2 XRCC5 F2RL2 MAPK12 TM7SF3 ACTN1 MCM4 EIF1B STARD13
RPLP0 CSRP2 SLC1A4 PKIB GLUL NSF CFAP46 CXorf38 SKP2 DHDDS ADGRL2 CNIH4 VRK1 ANXA3 UHRF1 PATJ CCDC47 PTPN2 RPS18 CFD NELFA BCLAF1 GATAD1 CCDC80 PRRX1
DNAI4 CHDH SOSTDC1 TMEM52 KDELR3 SNHG7 ATP8A1 CREB3L2 SOD1 RPUSD3 CEBPD POLA2 ZNF20 SSRP1 LCORL SFXN3 CNTNAP3B NKX3-1 PDE4A CCNA2 LPXN RTN2 CHMP4C TOM1L1 RBX1
USP32 RHBDD3 PPP4C UBE3C ATP5MC2 FOXK2 RARA NCOA3 TOMM40 STXBP4 MAEA SNHG20 DSC2 AS3MT NDUFAF5 DUSP1 ZNF721 DYNLL1 ING1 LIN28B ROGDI GSTP1 EFNA5 HSP90AA1 ADGRL4
TMEM266 EVC CACFD1 LIMD1 SSH1 LDB1 UBIAD1 RBM8A HOXA10 CCDC50 ZNF365 TMEM267 PMAIP1 EIF2AK4 NETO2 H2AJ RASL11B STX5 COLGALT2 THOC3 GPR19 SMCHD1 DHCR7 ARHGAP5 PLPP3
SCHIP1 PSMB1 MOXD1 TSC22D1 FAS KLHDC4 NDUFB6 GOLGA1 B4GALT6 VANGL1 MOK RSPRY1 APEH ELP3 CMAS CLDN11 ZNF84 EPHA3 ZNF397 ELL YPEL5 NFX1 UROS IFT74 STAT3
MTIF3 OTUD1 ZNF138 ARHGAP24 NDUFS3 NFS1 AKR1C2 SLC7A5 DLEU2 PSMA4 FJX1 CLTB ZNF581 PPP1R15A KDELR2 ZDHHC21 NGRN HLCS ADPRM ZNF449 RRBP1 RNF150 SUPV3L1 RCOR3 BUB1
CITED1 YES1 DHRS4-AS1 HMGCR EEF1E1 CALML4 TAX1BP3 CXXC4 ARID2 KRT10-AS1 CD99L2 PTGFRN EPB41L4A TAFAZZIN CCT7 AGPS PDCD6IP SLC4A8 WDSUB1 CRACD PLXNA3 ARHGEF9 RANBP2 MACO1 EOLA2
ERN1 PEX10 FAHD2A NDUFC2 B4GALT5 NPAS2 GEMIN2 PPP1R36 DLG5 PDGFD CALD1 PDHB PCDH10 BUD23 CDK5RAP1 FBP2 GPR160 HSD17B4 HCFC2 APH1B TRMT13 PEX3 HERC6 MCOLN3 ACAA2
COL13A1 FAM89A SH3YL1 CORIN TRAM1L1 EXOC5 SNHG5 LRRC8B PPFIA3 CLPB RAP2A PPP4R3B CBX7 GAST UTRN BAMBI AGPAT5 MSMO1 RFC3 RAB3IP GARNL3 KCTD15 OPA1 ITGA6 PIK3AP1
COQ2 ATP11C TSPAN12 TPM4 MYL6 CLPX TLE3 CD83 CENPN LIF RFX2 DCBLD2 EDNRA ACO2 RPS27 NR1D2 HHEX TRIM7 PLAGL1 LATS2 NMT1 PPP1R9A MCM10 IQCH CPEB4
CCNQ ING3 FEN1 PSMD2 KRTAP4-7 RPL13A SLC16A9 ZMYND12 TMED5 CTPS1 JUND CAB39L CTSO EIF2B1 PHLDA1 CENPK ALDH9A1 NCOA7 DHFR HBEGF ACTA2 KLF2 PSMC4 FCGR2C HERC5
SUCLG1 PDHA1 WTAP RPL12 LUC7L2 CYP4V2 C6orf89 CFLAR MTERF4 MED6 ADAM23 FAM107A HSD17B7 MIPOL1 DSTN ZNF275 SYNGR3 GBF1 IL13RA2 THRB CLCC1 E2F1 SLC9A9 CTSV PRKCA
NSDHL CENPE TCP1 ACSM3 SETD6 TMEM260 MTMR1 SERPINB1 PHF19 SLC39A8 SALL1 COX7B LOXL1 LDOC1 CD99 GGA2 VCP HOXC13 NRG1 BACE1 CUL5 MGAT4C SAMD13 EXOSC9 RLIG1
RPL28 NR2F6 BAIAP2L1 GPALPP1 MTFR2 SORL1 WDR5B MED31 PLAA GLCCI1 OCEL1 ARRDC4 PLEKHA3 MAPKAPK2 GPR37 HASPIN ATP5PO PHTF1 FTL CD55 CCHCR1 FGFR1 SLF1 LRFN5 DHFR2
SMARCA4 CAPN3 ZSWIM2 RARB INTS6L ZNF74 COL1A2 FAM219B PELI1 HLA-DRB1 KLF11 H1-0 ANTXR1 RPL4 CRABP2 RPL39L DDB2 P4HA2 PIR PTCRA PDLIM1 CCDC178 TNFSF13 F2R BBS7
PDCD6 IAPP TRIB3 MRPL35 MCM6 MPP2 GALNT1 DNMT1 PERP SFT2D3 HPRT1 CHRNA5 IFT88 MIMS2 SCML1 LGALS8 FOXA1 EPSTI1 SRGAP2 MELK ABHD6 LGR5 CRIPAK SLC35B3 S100A4
ANTXR2 SNRPA ZNF691 AOPEP RRM2 ADAMTS20 IQCK INTS6 USP4 FBXL17 FYN GCDH PIMREG NEK11 ACTR3 SNRPD3 RPL15 FANCD2 IDS TMEM50A LRRC40 AK2 MED28 ZNF585A ZNF281
SDHA HTRA1 BRCC3 ASAH1 SAP30 CYP2E1 SUCLA2 ENDOG MCM8 F8A1 KIF2C PLSCR1 DLG3 GMNN MMP1 IFIH1 HUWE1 CDC25A E2F8 SPATA6 HS2ST1 TM4SF1 SLC16A6 HOXA2 PDIK1L
SMC4 RBM41 XIST KLHL7 NDUFAF1 HEY1 H2BC12 EML4 BOLA3 JAGN1 PHC2 DBI MYCBP SLC27A3 DDX17 ITGB1BP1 LSS CECR7 RGMB ELOVL6 ATP6V1D HARS1 CYLD HTATSF1 ZNF285
RNF170 SENP6 RFC4 GIMAP2 SQOR RNASEH2A IDI1 EPHA7 ITPR1 BUD13 DPH6 BOLA2B ZNF567 RBL2 COPS8 CERS2 BIRC5 PTPN21 UBL4A REEP5 TNIP2 CTBS C6orf118 TNFRSF19 SEC14L1
LIFR TNRC6C ALYREF TMC4 H1-10 POFUT4 PDLIM7 PLXDC1 ZHX1 DOCK5 AGBL2 FYTTD1 ADCY1 PLSCR4 EWSR1 POLE2 CHMP2B MUSK PSMC6 FMR1 OLFM3 CRACR2B SUMF1 CCNF EPC1
DLAT SESN1 EIF4EBP1 FDFT1 SAMD14 SLC41A3 C5AR1 SERPINF1 IFI30 DNM3 SSR4 LMO2 VPS13A ALPG TENT5C C1orf53 EN1 ASMTL COA1 BCAP31 GALNT13 CDCA5 MCM2 MBL2 MRPS15
C14orf132 ZNF555 POLR1D SERPINA3 FBXL4 CRBN TLE1 USP40 SIX1 STYK1 NOP53 LMNA ALCAM NDUFA2 LUC7L CD320 CRABP1 FOSB ANXA6 ST3GAL6 NUSAP1 WDR45 MPP1 MAP3K5 BRINP3
ITGAV IL17D FDPS MYEF2 CS FIRRM TSC22D3 TFDP2 TRIB2 HSPA2 METTL4 AQP3 EIF2B3 TTN KLF13 ZNF277 FGF13 POLD4 MOSMO ERO1A H2AX EPB41L2 HOXB4 FRMD3 ZNF239
ZBTB41 PARP3 NDNF BPGM SLC20A2 MCC PAM IRAK1 MTURN FHL1 PFKL IGFBP3 HARS2 WBP11 SMARCAL1 PFKFB4 PSMD11 FZD3 JPT1 C6orf62 GCAT PIK3C3 GBE1 TNS1 COBLL1
LTO1 DHRS7 FKBP7 HPS5 RFC5 TXNRD1 ZDHHC23 PTX3 STAU2 CNOT9 SHTN1 CGGBP1 PPA2 ACSS2 HAS3 ATG5 GSR GSN EGFR TNFSF12-TNFSF13 LZTFL1 MAPK10 EXOSC6 SEM1 GSTA1
PLK2 AURKAIP1 SMAD3 CITED2 ARMC8 CALM3 TIMP2 CKLF RNF138 ATF3 PCNX2 TSR1 LIPG IL17RD TK2 EI24 TES PPP2R2A ACAD8 NDUFC1 ERRFI1 RAB31 EPS15L1 PLPP6 RAD54L
GLIPR1 PHF6 UBE2U TMEM158 MT2A ZNF146 ZNF420 LEPR NICN1 IL10RB LPIN1 ODAD4 TNS3 FAM53A UST SLIRP ZNF273 ARL10 SLC2A12 PNMA2 CHID1 NEGR1 JUN BCCIP GATM
GYG1 TSPAN8 DMAC1 ABCB6 SOX9 BRD7 HS6ST2 TFAM NOMO3 DCN HSPA14 MORC4 PI15 EMC1 MRC1 SCARB1 ASPHD2 PIK3R1 PPARG CD160 ALAS1 TPM3 PSMB3 RAD50 ITPRID2
BCLAF3 ASPH C5 NRDC GFM1 CSTA QPRT SOX4 RNASET2 ATP6V1E2 RPL13 DDX51 FBN2 CDH2 TRPS1 SLC29A3 GPR137B THADA LTAP1 NRF1 YWHAE CALM1 CPT2 IDH3B TSLP
KIF4A CNN1 PEG10 SVIL CFHR1 MPPE1 SLC27A6 EPB41 MDFIC SYNJ1 ACAT2 RALBP1 PTPA RANBP9 STAT4 E2F5 ARHGAP29 PPHLN1 BCL10 NUP210L ERBB3 DENND11 JADE2 CREG1 TGFBR2
GABRA5 GCFC2 AREG MAP9 TFDP1 TIMM9 PALLD EIF2A PKP4 SIGIRR HS6ST1 ZNF654 TBC1D12 KIF14 WDHD1 RAD51AP1 GLRX MRPL52 SRD5A1 MYCL LEPROT MRPL28 CFHR2 CTR9 STX18
INA PGK1 HCST GRK5 POSTN PITRM1 ATF5 ALG3 RBM24 ANKRD6 KPNA2 LGALS3 PMS1 EIF4A1 SLC26A7 SIRT5 ISL1 NBEAL1 NDUFS6 EIF2S3 SPX HPS3 PRDX1 ACACA GDPD1
CCT6B CDK2 CHURC1 DET1 PSMA1 MARCKS PAPOLA NUP205 EXO1 MTM1 GGCX NOMO2 IFIT5 ANKRD13C-DT PI4K2B MRFAP1 CDON MTCL1 STUB1 DKC1 ALMS1 FOSL1 PLAT MTAP IKBKG
EIF4B CDC42 GM2A TMCC1 TRIB1 MUC15 DOK4 VPS13C ALS2 CDCA2 MTBP SLFN11 DYNC1I2 SCP2 ACVR2A NUP93 ATP5MC3 ANKRD22 RACK1 MAPKAP1 MPHOSPH6 SORCS2 RPS16 DUT PDE11A
TBCD BCL2L13 PSMB6 RPLP1 KERA RPL26 LAGE3 GRK3 DEPDC4 RAB27A NDUFB3 DNAAF2 TMEM35A KISS1R NCBP3 URI1 HOXA9 CREM CFAP68 LRATD2 SERPINE2 TPP2 PPARD PCDHB16 KLRG1
COMMD4 CAMK2D TK1 PKIA CPAP ECHS1 CKAP4 ETFA LRIG3 HMGB3 SUB1 PIGM ATP6AP1 PCSK5 CETN2 RANBP1 PSD3 MICA NDUFB8 PPP2R5C LIMA1 MTCP1 MAP7 C1S ATOX1
AGA AIG1 CCR5 GABPB2 FRAS1 ZNF33B MCF2 PRKD1 CKMT2 NOP14-AS1 DBP VPS28 POLR1G HSDL2 VAMP4 PLP2 EFTUD2 FNDC5 PLOD1 CNOT4 MACIR PGM1 CD74 ABCC4 LRRFIP1
RGMA HPGD IDH3G PARD3 GPATCH11 NFYA ZNF287 DLG1 FOXM1 NDUFA12 COPE ZMAT1 ZFP64 AZI2 RBM14 RINT1 PCBD2 URB1-DT ANKRD46 MTF2 GADD45B CCND2 HDAC8 PPT2 ADAMTS10
PANK2 ROR1 ATP5PF ZMYM3 FIGNL1 DEPDC1B HDDC3 ZNF319 TBC1D22A SHOX2 MDH1B STIL SLIT2 RRM1 FOXC1 GSTA4 RHBDD1 LZIC ADGRL3 RGS10 FAM107B CDKN2C UNC119 WWTR1 PACSIN2
TMEM168 MYL9 FYCO1 FKBP1A COL6A2 ATOSA WDR76 MKNK2 TPI1 ZNF605 SMIM7 NES ACTG2 ZPLD1 CDO1 DZANK1 COTL1 TMEM128 CAMTA1 RACGAP1 ARHGEF2 GBP1 HAPLN1 LRRN3 PRMT6
OGFRL1 NSD2 PCMTD1 PPIG SLC10A4 PRKDC CHML NDUFA9 MYBL1 TPM2 PTGER4 RFC2 PDHX CHRM3 MAB21L1 ARF3 TMT1B ZNF557 SRPX TPP1 DGAT2 SYNGR2 TUFM PGAM1 SEC24D
XRCC6 CAST ME1 TBL1XR1 ZNF423 WDR4 ECT2 ABCA5 XPNPEP1 GLIS2 FBXO16 SLC6A8 GSS CHEK1 TMEM68 PAICS POLR2G NR3C1 HP1BP3 SLC44A1 TJP2 SMC1A DNAJC9 PRNP TMEM171
ZNF613 MRPS28 ACTN3 DMRT3 SP2 TMEM140 LY6E LIPF PIGA KIF1B CPT1A ODAM IDI2 ZDHHC2 XAGE3 DONSON SNHG32 CXADR MID1 PPM1K LYAR NPM1 CCNL1 MAGED2 TALDO1
NR0B1 B2M COL11A1 CEP78 TRPC1 MMRN2 RNH1 CFH IMMT ESPL1 RICTOR PDK1 EIF1 DNASE1L1 LOX AFTPH S100A2 HAT1 PSMD1 PPP3R1 PRSS16 LRRC59 LUM NEXN GALE
ELOVL4 MYBL2 AKR7A2 HERPUD2 GPD2 PEBP1 NIPA1 FRMD4A LARS1 HOXD10 GDI1 COQ3 PHLDB2 AMZ2 PGM2 RGS2 NHSL1 AURKA NTAN1 PDGFRL PDE4D GUK1 RPL10 F2RL1 MMAA
SLC25A51 TUBB2A SPMIP4 CKMT1A MT1H CDCA7L IPO11 HMGCS1 BTG1 TDRD3 IFTAP RAD18 VBP1 INAVA PCGF2 SLC22A15 IFT70A RADX PFDN4 PLK4 MRPS22 JAG1 ISYNA1 ZFAND3 ACO1
MAGI2 CDC42EP3 ARHGEF10 KIF20A SOX8 LDAF1 PMP22 VKORC1L1 ID2 MMP10 SNORA24 TYRP1 IGF2R BNIP3 GAS5 PCNA CADPS2 CDS1 CCNB1IP1 VCL CD47 CTBP1 APOE OLFML3 KLF15
CYB5R3 CANX CCNE2 PSMB2 PRDX4 PDSS1 TNFAIP8 FASN E2F2 PABIR2 TAF9B POLR2L GPR161 FDCSP NFKBIZ COX6B1 DIDO1 SLC9A6 HMGB1 HTR1F PCDH7 ANXA7 MICOS10 PIK3R3 SLC25A13
ERG28 CEP126 NRIP1 H3-3B PDGFRA SMOX SQLE CENPU BBS10 DPH5 HS6ST3 GALNT14 YY2 FKBP11 DNAJB4 RAP2B MTUS1 CYB5B ATN1 PSMD7 ZNF395 DHX29 DMAC2L ARMCX3 CD226
CLDN23 LARS2 KNTC1 CYP39A1 EIF5A MAP1LC3A KIAA0319L RECQL4 TDO2 RGS16 IFI44L MEF2C RHOB TOPBP1 SP1 DDR1 NEO1 LSM3 TBC1D14 CTSB LRRC49 TMEM17 PKP2 LGR4 KLF6
UQCRC1 PABPC1 PRKCSH ACOT8 ANXA2 UROD RAD51B ID4 LRRC8C PRR16 MLLT3 CORO1A SLC37A4 RPA1 WSB2 CCNB2 TSPAN7 EOLA1 C1QBP SLC35G6 EEF1A1 RAB6B PCGF5 TAGLN CASP1
MSANTD4 SANBR SPATA7 ZNF260 H2AC25 ANAPC7 PBK CNNM1 LOXL2 ASCC3 SGCE ARHGEF6 PPP2R1B SLC2A3 ADAM21 VPS33B LRRCC1 DTD2 ZNF655 PTGS2 TMEM97 FH P2RX4 RTL10 STC1
ZNF571 HEXIM1 HOXA7 NEK2 GGPS1 DDX10 ALDOC RP2 NF2 SHCBP1 LDLR NPFFR2 TMEM106B GEM IRF2BP2 ANKRD11 TOP2A EEA1 PSMB9 MDH2 MAN1B1 AK1 EDEM2 CRISPLD1 NUDT6
NAA38 APMAP RBM15B BCL11A SLC1A1 FBXL5 COL6A1 ANKRD13A BICD1 ANKRD17 TIGAR SPP1 FLRT3 FADS3 PCSK6 ZNF347 PARP6 S100A10 FOS CAPZA1 TBC1D4 MANEA TIAM1 CYB561D2 CDH10
KIAA0232 FGF18 EIF2S2 DTL SGCB MRPL13 ANKRD23 OSBPL10 DNM1L BPNT2 SHROOM3 ZNF25 TRPV4 HIVEP2 HMCES ADAM15 PAX9 SEC24A TUBB TOMM20 NUB1 KPNA1 GRPEL1 IFNLR1 SCN2B
PTPDC1 PSME2 KRT10 GRB10 TIMM17A ANLN SEC23B RAB29 CRIM1 CXCR4 CBFA2T2 TMEM116 CCDC28B HLA-E PXYLP1 BCL6 C1orf115 TMLHE TCEA1 LAP3 ROBO3 TAF5L RNASEH1 DIAPH2 MT1X
COL6A3 TLK2 SEMA3E NDUFV1 PGD LMBRD1 COL3A1 CYP51A1 BTG2 LSM14A NFATC1 PKM FYRD1 CFL1 SH3BGRL3 DDX19A TMTC2 GSDME SLC25A35 NDUFS7 ZNF264 NOTCH2NLA TRMT10A ZC3H10 IDE
RECK MME FAM110C MKRN1 CHKB TBC1D24 PDE4B XBP1 TAF5 DLEU2L CYBRD1 RAP2C FAM241A PROSER2 UBE2D2 SDHB MTCH2 CPT1B MEOX2 PTOV1 PCYT2 MCM5 NOVA1 CFAP300 KCNJ2
LINC02875 NT5DC2 MYL5 SH3BP5 RIOX2 SYNE3 RPL37 KCNG1 GLA AJUBA CD36 CNTNAP3 MCM7 POLR3E LAMA2 BLOC1S4 GALNT2 POFUT3 COL4A1 UBE2Q1 EGR2 ENO3 CHRNA3 H3C10 APOBEC3B
SLC25A53 TPM1 SARM1 ZNF267 MYLIP GUCY1A1 SKIL UGDH RALGPS2 CLN3 CPEB1 TMEM88 CEP72 TENT5A TCEAL3 RPS27A CDC6 DHCR24 PLA2G4A PTEN UBE3B POMP AP4E1 ENY2 SLC27A2
CSPG5 PWWP3B HACD1 TPBG ROBO2 ANXA4 C1orf21 SRP14 FGFR3 STX7 BMP7 APOLD1 PFN1 SERPINI1 HDAC4 PECAM1 CABLES1 BTF3L4 SLC25A21 SIAE NDFIP2 MYOC SLC44A2 MRPL16 PITX2
CNNM2 ASPM PTPRR OXCT1 RTN1 GALNT4 RNMT TIMELESS MBNL1 SLBP AP1G1 LINC00472 EHBP1L1 COX7A2L NBN RPS11 G6PD ALDH1A1 DGKQ PRC1 GTF3C3 DNAJA2 SNX16 ANP32E PTRH2
MMP3 MXD1 CALCOCO2 WASHC3 LBR MSH5 MRPL4 EPHA2 IGSF3 SINHCAF MTRF1 HTATIP2 SAMD4A FUCA1 NQO1 ATM ATG3 ZNF226 E2F7 PRKCI NAP1L3 AHI1 TRAM1 EXT2 AP4B1
IL15 RPS23 TTC17 INSIG1 SLC39A6 DNMT3B MLH3 COL21A1 ACLY EMD CARF LRRFIP2 GINS2 CHST11 ACTR1A RBCK1 FGF2 SGCG CKAP2L ZCCHC4 GDF15 MID1IP1 TRIM68 NDUFS1 YRDC
TMEM129 XK CORO1C PARPBP
